diamine N-acetyltransferase activity
Escherichia coli K-12, Gene Ontology annotations

Catalysis of the reaction: an alkane-alpha,omega-diamine + acetyl-CoA = an N-acetylalkane-alpha,omega-diamine + CoA + H+.

Identifier: GO:0004145
Synonyms: diamine acetyltransferase activity
Parent terms: is a N-acetyltransferase activity
Aspect: molecular function
Evidence codes: EXP inferred from experiment; IBA biological aspect of ancestor; IDA direct assay; IEA electronic annotation

Genes annotated directly (1):
- speG (spermidine N-acetyltransferase): enables, EXP PMID:33826189; IDA PMID:7052085; IDA PMID:8077207; IEA; 1 more

Complexes and other annotated entities (1):
- Spermidine N(1)-acetyltransferase complex: enables, IDA PMID:8077207
